iModulon: ribosome-1 iModulon
Species: Synechococcus elongatus PCC 7942
Database: iModulonDB, dataset elprecise300
Category: functional
Method: independent component analysis of an RNA expression compendium
Expression variance explained: 0.98%

Member genes:
- Synpcc7942_0631
- Synpcc7942_0632
- Synpcc7942_2204
- Synpcc7942_2205
- Synpcc7942_2206
- Synpcc7942_2213
- Synpcc7942_2214
- Synpcc7942_2215
- Synpcc7942_2216
- Synpcc7942_2217
- Synpcc7942_2218
- Synpcc7942_2219
- Synpcc7942_2220
- Synpcc7942_2221
- Synpcc7942_2222
- Synpcc7942_2223
- Synpcc7942_2224
- Synpcc7942_2225
- Synpcc7942_2226
- Synpcc7942_2227
- Synpcc7942_2228
- Synpcc7942_2229
- Synpcc7942_2230
- Synpcc7942_2231
- Synpcc7942_2232
- Synpcc7942_2401
